transcription elongation factor activity
Homo sapiens, Gene Ontology annotations

A molecular function that stimulates the elongation properties of the RNA polymerase during the elongation phase of transcription. A subclass of transcription elongation factors enable the transition from transcription initiation to elongation, while another class rescue stalled RNA polymerases.

Identifier: GO:0003711
Parent terms: is a transcription regulator activity
Aspect: molecular function
Evidence codes: IBA biological aspect of ancestor; IDA direct assay; IEA electronic annotation; IMP mutant phenotype; ISS sequence or structural similarity; NAS non-traceable author statement; TAS traceable author statement

Genes annotated directly (10):
- AFF1 (ALF transcription elongation factor 1): enables, IMP (part of DNA damage response; part of positive regulation of DNA-templated transcription, elongation; occurs in site of DNA damage) PMID:41062835
- CDK9 (cyclin dependent kinase 9): enables, IDA (part of transcription elongation by RNA polymerase II) PMID:14580347
- EAF1 (ELL associated factor 1): enables, IMP PMID:32087315; IBA
- EAF2 (ELL associated factor 2): enables, IMP PMID:32087315; IBA
- POLR2M (RNA polymerase II subunit M): enables, IEA
- TCEA1 (transcription elongation factor A1): enables, IDA PMID:1708494; IBA
- TCERG1 (transcription elongation regulator 1): enables, TAS PMID:20215116
- TEFM (transcription elongation factor, mitochondrial): enables, IDA (has input POLRMT) PMID:21278163; IBA
- VHL (von Hippel-Lindau tumor suppressor): enables, IDA PMID:7660122
- WDR43 (WD repeat domain 43): enables, ISS; IEA

Genes annotated directly: enables, IBA (4):
- TCEA3 (transcription elongation factor A3)
- TCEANC2 (transcription elongation factor A N-terminal and central domain containing 2)
- TCEA2 (transcription elongation factor A2)
- TCEANC (transcription elongation factor A N-terminal and central domain containing)

Complexes and other annotated entities (3):
- Integrator-PP2A complex: enables, IDA PMID:38570683
- Integrator core complex: enables, NAS PMID:32697989
- General transcription factor TFIIF complex: enables, IDA PMID:15351637
